Transcription factor: RREB1 (ras responsive element binding protein 1)
Species: Homo sapiens
Database: ChEA3 tissue library, lung
Content: genes co-expressed with the factor in samples of this tissue

Co-expressed genes (300):
ZNF652, ARIH1, TRIM38, ZNF333, TNRC6B, GPLD1, ICA1L, SUZ12P1, MDM4, ZNF66, ZBTB20, ZNF268, ANK3, NHLRC2, SCUBE1, ZNF483, GPATCH2, SAMD12, SLC25A16, GCM1, ZBTB37, PPARA, TRIM72, SFI1, KANK1,
DNASE1, INTS6, ALG14, PGBD4, FMR1, ARID1B, ZNF26, MYH7B, SLC30A7, STARD9, SLC25A48, MTHFD2P1, LMO3, PCDHGB6, EMX2, CPEB1, ZSWIM1, SULT1A1, SZT2, UBN2, OPRK1, USF1, MYO9A, GPR35, PER2,
BAG4, ACVR2B, EFR3B, TCEANC2, CNR2, ADNP, ST8SIA1, HOOK3, ARHGAP44, TRPM4, CELF4, SLC4A1, FAM76A, MARVELD3, LRRC37A, MAPKBP1, BTBD9, PATJ, ATXN3, RPS3AP46, GPR157, CDKL1, KMT2C, CELF5, ACSF3,
CSF2RA, ZNF578, CICP27, SERAC1, ARHGEF12, OTUD7B, EHMT1, YIPF4, ZNF284, VPS13D, SLC26A4, KLLN, GDPGP1, ABC7-42418200C9.1, FBXL17, MIGA1, PPIL6, PLCE1, HMGN1P14, ZNF891, RC3H1, AC083899.1, MRTFB, BAZ2B, NPIPB4,
FEM1A, PLXDC1, FBXO48, ZNF70, CFLAR, PLEKHM1P1, AP3B2, PIAS2, ANKS4B, PCDHB1, ZNF320, TRIM41, DCUN1D3, AC091493.1, CCNC, RP11-503N18.5, DPP6, AGO3, VPS53, HEMK1, KMT2D, HNRNPA1P54, CECR2, RP5-994D16.11, MAST4,
EP300, FGF18, FGD2, KIN, MSX1, RP11-1023L17.2, SENP2, KCNC4, RP11-1023L17.1, EXOSC6, TULP4, GSTO2, STXBP4, DAW1, MPV17L, FOXB1, HECTD4, FUT2, GPALPP1, ANKRD13D, FOXK1, PHC3, SLC25A45, KCNJ3, NUGGC,
SLC16A10, RPLP0P2, IBA57, PCDH9, ZDHHC15, PGPEP1, CIITA, LPIN3, AMER3, ZNF638, RPS2P45, ZNF264, PEX26, KANSL1L, NOS1AP, CFAP251, FBXL20, PPIAL4G, ZNF546, INSR, ZNF506, DACT3, FOXP2, CTD-2062F14.2, C3orf70,
ALPK1, FKBP9P1, BCDIN3D, HINT3, FGF8, DNAL1, EFCAB12, GNPTAB, ZNF587, MMS22L, LPP, LLNLF-187D8.1, PSD4, TIAL1, ELK4, SYT12, NAALADL2, GPR85, DNM1P47, RUNX1, CTD-2369P2.10, AAK1, PCNX2, ACVR2A, BROX,
OSBPL10, NPFFR1, GTF2IRD2, SACK1A, AP1M1, RND2, TAF8, DENND4A, LGI1, RALGAPA2, MS4A2, C6orf132, LRIG2, KAT7, PLEKHA5, PARD6B, TSPAN10, SLC35A3, YEATS2, ATP7A, DNMT3A, SDC3, SYCP3, TTC39C, ZFYVE26,
HLA-DQA1, WDFY2, RP11-274B21.1, TEP1, SMG1P1, WDFY3, GDAP2, ZNF397, TCEANC, BLTP3A, MDGA2, SLC24A4, RP11-43P5.1, AFF1, RP11-354K4.1, TLCD2, GK5, ZNF354B, TACC2, ZNF100, GTF2IP20, BPNT1, SRGAP2B, VPS13B, EBF1,
MON1B, LNX2, PDE11A, RP11-113I24.1, AC000367.1, TRMT9B, RP11-188C12.2, CREBBP, AC002429.5, ANKS1B, ZBTB25, SIAE, ZNF445, GPR137C, DSTNP1, PLEKHA1, RP11-350G24.2, PPM1N, SCLY, CLEC16A, GRM3, TNFRSF13C, SPMIP5, SYNE1, PLEKHM3,
EEF2K, MYOG, KCNJ15, RP11-473P24.2, RSKR, ADAM32, PEAK1, PTGIR, EPHA3, HERC2P9, SPG11, NOVA1, SFT2D2, GANC, CACNA1A, CYCSP35, LYPD4, RP11-93O17.2, ZNF688, ARID3A, ACOXL, ZNF8, MIDEAS, ZNF500, ERCC4
